homogentisate catabolic process
Drosophila melanogaster, Gene Ontology annotations

The chemical reactions and pathways resulting in the breakdown of homogentisate.

Identifier: GO:1902000
Synonyms: homogentisate breakdown; homogentisate catabolism; homogentisate degradation
Parent terms: is a phenol-containing compound catabolic process; is a benzene-containing compound metabolic process; is a monocarboxylic acid catabolic process
Aspect: biological process
Evidence codes: IBA biological aspect of ancestor

Genes annotated directly (1):
- Faa (Fumarylacetoacetase): involved in, IBA
